Gene set: Selenic Acid
Species: Homo sapiens
Database: Harmonizome dataset CTD Gene-Chemical Interactions
Description: A selenium oxoacid that has formula H2O4Se. (Chemical Entities of Biological Interest Ontology, CHEBI_18170)
Link: http://ctdbase.org/detail.go?type=chem&acc=D064586
Set type: chemical
Association: gene-chemical associations by manual literature curation
Measurement: association by literature curation

Genes (14):
- CASP3 (caspase 3)
- FBP1 (fructose-bisphosphatase 1)
- GPX1 (glutathione peroxidase 1)
- GSR (glutathione-disulfide reductase)
- GUSB (glucuronidase beta)
- MAPK1 (mitogen-activated protein kinase 1)
- MAPK3 (mitogen-activated protein kinase 3)
- NOS1 (nitric oxide synthase 1)
- PAPSS1 (3'-phosphoadenosine 5'-phosphosulfate synthase 1)
- PTPN1 (protein tyrosine phosphatase non-receptor type 1)
- RELA (RELA proto-oncogene, NF-kB subunit)
- SOD1 (superoxide dismutase 1)
- SOD2 (superoxide dismutase 2)
- STAT3 (signal transducer and activator of transcription 3)
